# gga-miR-184-3p

Organism: Gallus gallus
Source: miRDB v6.0
Method: targets predicted by MirTarget, scored from 50 to 100; a score above 80 is most likely real

Predicted targets, score 80 to 90 (5):
- CHFR (checkpoint with forkhead and ring finger domains)
- ERMP1 (endoplasmic reticulum metallopeptidase 1)
- IFFO2 (intermediate filament family orphan 2)
- PLPP3 (phospholipid phosphatase 3)
- SDF4 (stromal cell derived factor 4)

Predicted targets, score 90 to 100 (2):
- PLA2R1 (phospholipase A2 receptor 1)
- PTMS (parathymosin)
